# Focal aware cognitive seizure with forced thinking

Organism: Homo sapiens
Source: Human Phenotype Ontology gene annotations

A focal cognitive seizure with forced thinking characterized by retained awareness throughout the seizure.

Genes with this phenotype in their diseases (1):
- GAL (galanin and GMAP prepropeptide): familial temporal lobe epilepsy 8 (OMIM:616461, 1/2)

Identifier: HP:0032705
Parent terms: is a Focal aware cognitive seizure; is a Focal cognitive seizure with forced thinking
